Gene set: GOBP_RENAL_WATER_TRANSPORT
Species: Homo sapiens
Database: MSigDB 2026.2.Hs, GO biological process
Description: renal water transport
Exact source: GO:0003097

Members (7):
AQP1, AQP6, AVP, AVPR2, HAS2, HYAL2, INPP5K
